Organism: Homo sapiens
Source: ChEA3 tissue library, upper GI
Content: genes co-expressed with the factor in samples of this tissue

Co-expressed genes (300):
RP11-417J1.3, ZEB2P1, CLEC4A, SUFU, RP11-115N12.1, RP11-359H18.2, RP11-1396O13.1, SYP, RP11-713C19.2, RPL5P31, CTC-308K20.4, MALSU1, GAPDHP74, RP11-640N20.6, RPL7P37, CGB2, RP11-576C12.1, GPR88, DOK5, SALL1, RP11-123M21.2, RP11-680H20.1, ARMC10P1, GSTA9P, TMCO6,
AC098614.1, MPC1, PMS2P1, CHRD, AC073072.7, CTD-2207L17.1, RPS23P7, RP11-193E15.4, MXRA8, CTB-60B18.22, ZNF534, ZNF135, FAUP1, ZNF324, TMEM42, ABCB8, CDC20P1, HSPD1P1, CTB-159G17.3, RP11-437B10.1, MTHFS, DCAF17, TRAPPC2L, EDIL3, RPL35A,
TLCD3B, RP11-210N13.1, MAP2K6, RP4-756H11.5, RP11-372E1.1, HSPA12A, ANAPC10P1, ZNF684, MTND2P12, PPIAP28, LMF1, RPL7AP71, PLEKHD1, RP11-452N17.1, RP11-365F18.3, AC084219.2, RPS18P6, MRPL13, CCDC85A, CIAO2A, CGB7, XXBAC-B476C20.10, ACSS3, ADGRD2, UBE2R2,
HIBCH, BCAS2, RPL13AP25, MCTS1, LAG3, WDR83, RPS18P12, AP000350.10, RPL10AP1, NFYC, RP4-612B15.2, ZNF485, ARL6, DNAJB5, PLEKHG7, PIGZ, ETV6, EEF1DP7, ATF1, NPIPA3, ARHGEF6, RP11-481H12.1, RPS27, BRINP1, SGSM1,
DAND5, PTBP2, ABRAXAS2, STIMATE-MUSTN1, ZNF385D, UFM1, AC113404.1, RABEPK, RP1-292B18.1, GEMIN2, BCCIP, RP11-157F20.1, COL21A1, SNRPCP9, CTD-3214H19.4, RP11-1109M24.14, RP11-259P15.1, PPP5D1P, RPS7P4, GIN1, SYF2, PKIA, MINPP1, IFT20, AC005229.7,
MTERF4, TAFA5, FBXL20, ENOPH1, ZFR2, AC008155.1, RAB4A, HTR7, AC009961.2, CXCR5, FAM86DP, RP11-796G6.1, ZNF883, RP11-252I14.1, MATCAP2, RAD17, CYB5A, MAU2, RPL36P4, RPL7P23, PHF14, GCK, RP4-641G12.3, YPEL1, NFKBIB,
GOLGA6L4, H2BC15, RNF44, RPL29P33, RP11-529K1.3, TERF2, ATP6V1D, BMS1P10, PRSS37, BMS1P15, FAAP20, GARIN5A, AC008753.3, MYDGF, SMIM11, OST4, C8orf58, SERBP1P1, CTD-2574D22.6, AOX2P, TXNDC17, SERTAD2, RP11-360D2.2, LEPROTL1, BIK,
ZNF212, FAM174A, C19orf12, CIRSR, PLAC9, RP11-299J3.6, TRIM60, AC017081.1, AC017081.3, MTCYBP28, KCTD17, SNAPC5, EIF1B, AKR1D1, ZNF90P3, FAM133B, YBEY, SNRPD3, ZNF416, RFX7, EMP3, CHCHD6, RP11-492M23.2, RPS25, AP3S1,
RP11-118B18.3, FLYWCH1, RPL23AP43, C4orf46, HSD17B2, SPATA32, SLAIN1, TWIST1, PLXDC2, AZU1, TMEM38B, SLC51B, GRIN3B, MMP16, PGRMC2, IFT56, DDX53, ST8SIA5, PRXL2C, DHRS2, RPL21P7, RPL7P59, TRIAP1, AC093716.1, CHST13,
RAB18, TMEM52, TMSB4XP2, RPS12P27, NACAP8, CDKN1C, DDTL, RBM10, OVCH2, RP11-360O19.5, COL4A5, PCDHB2, RP11-22C11.1, RPL38, DDX11L9, RPL11P5, CDH4, BCL2L15, DUXAP7, CIAO2B, SNRPA1, MTUS2, TMUB1, ARHGAP6, BABAM2,
ZCCHC9, RBM7, RPL21P18, RP11-428P16.3, TRPV3, CHSY3, EEF1A1P7, LDHAP5, NPTXR, CYCSP4, TMSB4X, DNAAF10, RPLP1, NCBP2AS2, CTC-451P13.1, RP11-544A12.5, SLC28A2, TRMO, HTR5BP, GSTA2, ADAM11, SYNE4, NANOGP1, RPS12P28, RPS29,
FLYWCH2, OSER1, DMXL2, FZR1, DNAJC15, ARHGEF38, PAXIP1, BMP3, CLK4, SEMA4D, RCE1, CD160, CTD-2576F9.1, TERF2IP, RPS24P8, C2CD4A, PCBP3, FBXW9, OR10A5, BRME1, CYCSP52, FADS6, CLEC4M, PLA2G2D, CTC-479C5.12

Transcription factor: IKZF5 (IKAROS family zinc finger 5)
